Compound: BROMOCRIPTINE MESYLATE
Species: Homo sapiens
Database: DSigDB
Evidence: text mining of abstracts

Genes named with it (12):
- CASP3 (caspase 3): PMID 20110659, 24184771, 21324201, 24175544, 24412422
- CYREN (cell cycle regulator of NHEJ): PMID 23110890, 24424781, 20369650, 21948888, 23441455, 23907478
- GGH (gamma-glutamyl hydrolase): PMID 23054327, 24944932, 24062868, 23788980, 23009369, 24146188
- HLP (hyperkeratosis lenticularis perstans): PMID 21207936, 24376769, 24376769, 23266608, 22157006, 23565891
- IGFBP1 (insulin like growth factor binding protein 1): PMID 21338795, 20203424, 23291436, 21921382, 21921382, 22444132
- INS (insulin): PMID 21266202, 21603181, 20030567, 20138024, 24062868, 23241069
- POMC (proopiomelanocortin): PMID 22909443, 23788980, 20398728, 23009369, 24683487
- PRL (prolactin): PMID 21372488, 24333412, 24767626, 23352373, 20484459, 23214255
- SIL1 (SIL1 nucleotide exchange factor): PMID 20500104, 20357175, 21941183, 23009369, 24830588
- SLC6A3 (solute carrier family 6 member 3): PMID 21799208, 21611724, 21611724, 20616303, 23286280, 24933592
- SST (somatostatin): PMID 20881933, 20878243, 23291436, 21921382, 20970474, 20398728
- TACR2 (tachykinin receptor 2): PMID 23660437, 24424781, 19914781, 22684586, 21034777, 20801137
